# organelle inner membrane

Organism: Homo sapiens
Source: Harmonizome dataset LOCATE Curated Protein Localization Annotations
Set type: cellular component
Association: protein-cellular component associations from low-throughput or high-throughput protein localization assays
Measurement: association by data aggregation

The inner, i.e. lumen-facing, lipid bilayer of an organelle envelope; usually highly selective to most ions and metabolites. (Gene Ontology, GO_0019866)

Genes (46):
- NDUFA5 (NADH:ubiquinone oxidoreductase subunit A5)
- SLC25A20 (solute carrier family 25 member 20)
- SLC25A46 (solute carrier family 25 member 46)
- ABCB10 (ATP binding cassette subfamily B member 10)
- NDUFB1 (NADH:ubiquinone oxidoreductase subunit B1)
- SLC25A3 (solute carrier family 25 member 3)
- COX7A2 (cytochrome c oxidase subunit 7A2)
- NDUFV3 (NADH:ubiquinone oxidoreductase subunit V3)
- ACAA2 (acetyl-CoA acyltransferase 2)
- TIMM13 (translocase of inner mitochondrial membrane 13)
- OPA1 (OPA1 mitochondrial dynamin like GTPase)
- SLC25A4 (solute carrier family 25 member 4)
- NDUFA6 (NADH:ubiquinone oxidoreductase subunit A6)
- SLC25A35 (solute carrier family 25 member 35)
- COX6C (cytochrome c oxidase subunit 6C)
- PDE3A (phosphodiesterase 3A)
- PHB1 (prohibitin 1)
- SLC25A30 (solute carrier family 25 member 30)
- ABCB8 (ATP binding cassette subfamily B member 8)
- COX6A2 (cytochrome c oxidase subunit 6A2)
- NDUFB7 (NADH:ubiquinone oxidoreductase subunit B7)
- GCAT (glycine C-acetyltransferase)
- ACADVL (acyl-CoA dehydrogenase very long chain)
- NDUFA11 (NADH:ubiquinone oxidoreductase subunit A11)
- FECH (ferrochelatase)
- ALDH18A1 (aldehyde dehydrogenase 18 family member A1)
- AFG2A (AAA ATPase AFG2A)
- ECI1 (enoyl-CoA delta isomerase 1)
- SDHC (succinate dehydrogenase complex subunit C)
- TIMM17A (translocase of inner mitochondrial membrane 17A)
- CRAT (carnitine O-acetyltransferase)
- SQOR (sulfide quinone oxidoreductase)
- UQCRFS1 (ubiquinol-cytochrome c reductase, Rieske iron-sulfur polypeptide 1)
- SLC25A2 (solute carrier family 25 member 2)
- SLC25A53 (solute carrier family 25 member 53)
- SLC25A38P1 (SLC25A38 pseudogene 1)
- DHODH (dihydroorotate dehydrogenase (quinone))
- LETM1 (leucine zipper and EF-hand containing transmembrane protein 1)
- ABCB7 (ATP binding cassette subfamily B member 7)
- UCP3 (uncoupling protein 3)
- SLC25A47 (solute carrier family 25 member 47)
- SLC25A29 (solute carrier family 25 member 29)
- NDUFB5 (NADH:ubiquinone oxidoreductase subunit B5)
- COX4I1 (cytochrome c oxidase subunit 4I1)
- SLC25A16 (solute carrier family 25 member 16)
- SLC25A21 (solute carrier family 25 member 21)

Link: http://locate.imb.uq.edu.au/searchpages/HumanGO:0019866.shtml
